Relations of Homo sapiens FAM184A in curated interaction databases, through Pathway Commons

FAM184A interacts with AMOTL2 (IntAct/BioGRID) [PMID 25416956]; APEX1 (BioGRID) [PMID 28986522]; APP (BioGRID) [PMID 21832049]; BORCS6 (BioGRID) [PMID 33961781]; BRAP (IntAct/BioGRID) [PMID 25820252]; BRCA1 (BioGRID) [PMID 25184681]; CC2D1A (BioGRID) [PMID 33957083]; CCDC138 (BioGRID) [PMID 33957083]; CCDC18 (BioGRID) [PMID 33957083]; CCDC61 (BioGRID) [PMID 33957083]; CCDC77 (BioGRID) [PMID 33957083]; CDR2 (IntAct/BioGRID) [PMID 28514442, 33961781]; CEP131 (BioGRID) [PMID 33957083]; CEP192 (BioGRID) [PMID 33957083]; CEP55 (BioGRID) [PMID 33957083]; CEP63 (IntAct) [PMID 31413325]; CSPP1 (BioGRID) [PMID 33957083]; CUL4B (IntAct/BioGRID) [PMID 21145461]; CUL7 (BioGRID) [PMID 31343991]; CYLD (BioGRID) [PMID 33957083]; DNAJC27 (BioGRID) [PMID 33957083, 33961781]; ENTR1 (BioGRID) [PMID 33957083]; ESR1 (IntAct/BioGRID) [PMID 31527615]; FGFR3 (IntAct) [PMID 32814053]; GARRE1 (BioGRID) [PMID 29395067].
FAM184A interacts with GOLGA2 (IntAct/BioGRID) [PMID 25416956]; GSN (IntAct) [PMID 32814053]; HRAS (IntAct) [PMID 32814053]; KANK2 (BioGRID) [PMID 33957083]; KIAA0753 (BioGRID) [PMID 33957083]; KIF14 (BioGRID) [PMID 31586073]; KIF7 (BioGRID) [PMID 33957083]; KTN1 (IntAct/BioGRID) [PMID 30021884]; LRRC40 (BioGRID) [PMID 33957083]; LRRC61 (BioGRID) [PMID 33957083, 33961781]; LRRK1 (BioGRID) [PMID 29513927]; LRRK2 (IntAct/BioGRID) [PMID 29513927]; LZTS2 (BioGRID) [PMID 33957083]; MAP3K1 (BioGRID) [PMID 25260751]; MED4 (BioGRID) [PMID 33957083]; MIB1 (BioGRID) [PMID 33957083]; MTDH (BioGRID) [PMID 22199357]; NIN (BioGRID) [PMID 28718761, 33957083]; NINL (BioGRID) [PMID 28718761]; NME7 (BioGRID) [PMID 33957083]; NUCB1 (BioGRID) [PMID 33957083]; OFD1 (BioGRID) [PMID 33957083]; PCM1 (BioGRID) [PMID 33957083, 34079125]; PCNT (BioGRID) [PMID 33957083]; PIBF1 (BioGRID) [PMID 33957083].
FAM184A interacts with PLEKHG1 (BioGRID) [PMID 33957083]; PLEKHO2 (IntAct/BioGRID) [PMID 26186194, 28514442, 33961781]; PPP1R13B (IntAct/BioGRID) [PMID 32296183]; PYCARD (IntAct/BioGRID) [PMID 24407287]; RET (BioGRID) [PMID 33957083, 34079125]; RYBP (IntAct/BioGRID) [PMID 34316702]; SIPA1L2 (BioGRID) [PMID 33957083]; SMARCA2 (IntAct/BioGRID) [PMID 30021884]; SPICE1 (BioGRID) [PMID 33957083]; SRM (BioGRID) [PMID 33957083]; SSX2IP (BioGRID) [PMID 33957083]; STXBP4 (BioGRID) [PMID 33957083]; TBC1D31 (BioGRID) [PMID 33957083]; TCHP (BioGRID) [PMID 33957083]; TIGAR (BioGRID) [PMID 33957083]; TNRC6A (BioGRID) [PMID 29395067]; TNRC6B (BioGRID) [PMID 29395067]; TNRC6C (BioGRID) [PMID 29395067]; TPI1 (BioGRID) [PMID 33957083]; TRIM27 (BioGRID) [PMID 33957083]; UBA1 (IntAct) [PMID 25260751]; UBE2N (IntAct) [PMID 25260751]; UBE2V1 (IntAct) [PMID 25260751]; UBQLN1 (IntAct) [PMID 32814053]; USO1 (BioGRID) [PMID 22792062].
FAM184A interacts with VPS52 (IntAct/BioGRID) [PMID 25416956]; WHAMMP3 (BioGRID) [PMID 33961781].